Gene list: Crizotinib
Species: Homo sapiens
Database: Enrichr library MAGMA Drugs and Diseases
Set type: genes mapped to variants associated with a trait
Resource: https://github.com/nybell/drugsets/tree/main/DATA/GENESETS

Genes (20):
ABCB1, ABL1, ALK, AREG, BRAF, CDKN2A, EGFR, EML4, ERBB2, ETV6, FGFR1, KRAS, MET, NPM1, NTRK1, PTPN12, ROS1, SMAD4, SRC, TP53
